GO term: very-low-density lipoprotein particle receptor binding
Species: Gallus gallus
Database: Gene Ontology annotations
Description: Binding to a very-low-density lipoprotein receptor.
Identifier: GO:0070326
Synonyms: very-low-density lipoprotein receptor binding; VLDL receptor binding; VLDLR binding
Parent terms: is a lipoprotein particle receptor binding
Aspect: molecular function
Evidence codes: IBA biological aspect of ancestor; IEA electronic annotation

Genes annotated directly (3):
- LRPAP1 (LDL receptor related protein associated protein 1): enables, IBA; IEA
- PCSK9 (proprotein convertase subtilisin/kexin type 9): enables, IEA
- RELN (reelin): enables, IEA
